# Global Developmental Delay

Organism: Homo sapiens
Source: Harmonizome dataset DisGeNET Gene-Disease Associations
Set type: disease
Association: gene-disease associations curated from genetic association studies
Measurement: genetic association by data aggregation from genome-wide association and other genetic association studies

A delay in the achievement of motor or mental milestones in the domains of development of a child, including motor skills, speech and language, cognitive skills, and social and emotional skills. This term should only be used to describe children younger than five years of age. (Human Phenotype Ontology, HP_0001263)

Genes (1792):
HDAC4, ANKLE2, LBR, ZC3H14, ASS1, GPR88, AUH, CTNNA2, MIPEP, GSPT2, PITX2, CACNA1B, EPHA7, SCN3A, KMT2E, EEF1A2, ADGRG1, SETBP1, RAI2, SLC19A3, ACOX2, TULP1, ARFGEF2, ABHD5, BRAF,
FIG4, EIF4A3, PUF60, SOX2, ABCC8, DMD, AMPD2, HSD17B10, HDAC9, SLC2A2, SOX4, MTRFR, RPGRIP1, CHD8, VARS1, TANGO2, EIF2AK3, PCYT2, CDK8, FRRS1L, ZNF292, RPE65, CCDC28B, TENM3, SRCAP,
CLPB, ZBTB18, NEUROD2, PACS2, ZSWIM6, PCNT, IARS1, KAT8, IKBKG, DNAAF19, MRPS34, CBL, HCN1, CWF19L1, SF3B6, RORB, QDPR, FOXE3, TP53, ASXL3, SPG21, ROBO1, BCOR, ZNHIT3, USP45,
WAC, MOGS, XYLT1, SKIC2, FTSJ1, GALE, GRIK3, GP1BB, ATP6V0A2, CELSR2, LARP7, IGF1, COL4A6, CEND1, PIK3CB, PAFAH1B1, MTRR, KCNA2, SIN3A, PGAP2, TGFBR2, MECP2, ATP1A3, HSPA4, ISCA2,
DNA2, EPRS1, WDR45, PSAP, MAGT1, GTPBP3, GLRA1, MTOR, MAPRE2, LRP2, FZD2, PDX1, COX14, RSRC1, ALDH5A1, INPP5E, FAR1, DHCR24, CRADD, TNFRSF10C, SLC9A7, FANCI, SHH, GOT2, BRIP1,
POMK, CACNA1D, EDIL3, PIGS, HNRNPK, DHPS, MNX1, NDUFAF5, SERPINE1, CIZ1, ETHE1, CLCN4, DOCK6, SH2B1, MCOLN1, THOC6, POU3F4, MKKS, ISG20, TRAPPC14, TMEM94, SLC16A1, VLDLR, PTCH1, CCND2,
LAMB2, MBOAT7, MTHFR, TNFSF13, YWHAE, ITGA2B, VWF, TOE1, ITGA2, RXYLT1, TACSTD2, MRPL3, GRIK2, GAMT, ALDH7A1, POGZ, POFUT1, MAN1B1, DDX6, SCO1, KLHL15, ADAR, NSUN2, QRICH1, DCC,
CD28, FUT4, STT3A, TMEM67, NDST1, FANCA, UGT1A1, DDC, LRP5, NSD2, FMN2, SMARCAL1, CIAO3, BLTP1, IFT54, ZRANB3, TCF12, HEXIM1, MC4R, SASS6, CBS, SOX3, SDHD, MT-ND1, AZIN2,
ZNF148, KMT2A, GCH1, TOR1A, ELOVL4, EFTUD2, IL1RAPL1, D2HGDH, HDAC2, ALG13, HCFC1, SDHC, HPGDS, ITGB3, TBC1D24, PLA2G6, KDM1A, RSRC2, NDUFAF6, MFSD2A, SMO, SUB1, KAT6A, GNAI3, FGFR1,
STAG1, GLI2, POMT2, PNPLA4, IDUA, FERRY3, FANCG, THG1L, FOXRED1, DIAPH1, SELENON, CHD3, NAGA, ESRRG, DBX2, GCK, ROGDI, KIF5B, H3-3A, SMARCA4, CPAP, HADHB, MSMO1, QARS1, PIEZO2,
NOP10, DOCK7, ALG8, ESCO2, CP, SOX11, ZFP57, TBL1XR1, NDUFS4, NMNAT1, GLYCTK, PEX5, SMAD4, NFE2L2, HIBCH, HNF1B, TUBB3, ALG2, VPS37A, AGO3, RAD51C, GABRB2, NXN, HNRNPH2, ACTL6A,
PMP22, ADAMTSL2, GABARAP, SLC6A9, SLC5A5, SEMA3E, CYB5R3, TRAK1, NFIB, CNTN6, CTCF, TUBGCP2, PYCR1, PMPCA, WRAP53, RAB11A, BAIAP2, CAPN3, TSC1, SOX10, PAK3, TRAPPC6B, LMBRD1, CRB1, RNF13,
PC, SGPL1, CDH23, KCNJ3, CEP104, FBN1, AP4M1, KRT10, SLX4, HCCS, SPTBN4, NFIX, BRF1, FLNB, PRF1, PIANP, ARNT2, SEM1, PVALB, GPT2, SLC13A5, ZFR, LCA5, MPC1, VPS33B,
ALG12, NUP133, PRR12, RPGRIP1L, CAD, GPBAR1, RTL1, B3GALT6, CACUL1, HDAC8, BRCA2, ALG6, COQ7, BMPER, SALL4, ORC1, CSDE1, CLIP1, TUBA1A, SHANK3, PAX8, B9D1, PEX6, KCNAB2, AIFM1,
KANSL1, NKX2-1, LINS1, SURF1, POMC, DISC1, ABCD1, FARS2, KMT2C, PEX3, TCTN1, CHD2, SETMAR, OTC, ITPA, CEP57, RUBCN, CDT1, CC2D1A, TGDS, TRPM3, PCGF2, HECW2, B3GALNT2, CRPPA,
MDH2, MCM4, SCN1B, PNP, MARS2, CAPN10, PPM1B, SMPD1, AGTR2, SDHA, PARP10, GK, NLRC4, HESX1, SETD5, GBA1, ATN1, HAX1, BPTF, CSTB, TMCO1, MARS1, KLLN, RPS28, MATN4,
ZNF81, SMC3, TRPS1, FTO, COASY, MPV17, MMAA, MAN2B1, PHACTR1, MBD2, UVRAG, ADNP, ATPAF2, PRDX1, FBXL3, SMARCD1, PMM2, TRIP13, SUCLG1, MTO1, CDKN2A, ARVCF, ADD3, MAGED1, SUOX,
EXOSC8, SCAMP5, EZH2, FASTKD2, IRF2BPL, PSPH, LARS1, RNASEH2B, NKAIN2, DVL1, STAG2, YWHAG, GTPBP2, MED23, CIT, ALKBH8, GATA4, PDE6D, KIAA0586, PTH, IDH2, CAMK2B, KNL1, MT-ND3, TRIP4,
ERCC6L2, TUBB4A, OTX2, NANS, PPP1R13B, MT-ATP6, KDM5B, MED13L, FBN2, DUOX2, CORO1A, ZMYND11, ASCC1, KPTN, COLGALT1, SLC35C1, ATP6V1A, OPA1, DDX3X, MMACHC, TPP1, PLAA, UBL7, OSTM1, GMPPB,
STX3, MTR, CARS2, KIF11, IL2RA, NBEAL1, IFIH1, GTF2E2, HEPHL1, BHLHA9, GMDS, ATRX, RAF1, KIF7, SLC35A1, PIGL, IREB2, FGF12, HS6ST2, BCAP31, ALDH1A3, PRODH, ORC4, FOLH1, SNX27,
KCNJ13, BDNF, SYP, TPI1, EARS2, SET, TMEM107, CSNK2A1, KDM6A, MYO5A, SLC12A1, KLHL7, TOP2B, GAD1, PCCB, UBE2A, COG8, TAF13, PGK1, PGM3, EYA1, DDOST, DDX11, PDP1, PYCR2,
HRAS, CNKSR2, CTBP1, DPM2, FBXL4, HGSNAT, SLC3A1, CEP63, GABRB1, DIMT1, SMG9, COMT, ATP8A2, GABRG2, DEGS1, SIX6, DVL3, NIPBL, DMBX1, CHSY1, GPC3, MMD, ARMC9, SIK1, MEGF8,
PUS7, GDI1, KCNQ3, POMT1, KCNB1, TACO1, SGMS1, GNB5, LMNB2, AMMECR1, SGSH, BOLA3, MC1R, COLQ, CDKL5, RARS2, FLNA, GLIS3, NDUFA1, MICU1, BRAT1, ACADM, PHGDH, PIK3C2A, SLC6A5,
EIF2S3, SLC25A13, CEP120, SLC1A4, ADAMTS6, KARS1, PCLO, SLC25A20, HBS1L, LEMD3, MMADHC, KCNT2, FANCB, DERL1, PIBF1, KCNQ5, FGFR2, SUMF1, PIGW, NRXN2, AVP, CDC45, ASPNAT, POLR2A, IMPDH1,
PAK1, METTL23, TBC1D7, YME1L1, USH1C, CASK, TMEM237, MID2, PPP1R12C, OGDH, RB1, ASXL2, MED25, SAMD9, RDH12, GYS2, NACC1, FBXO11, GLUD2, KDM5C, WIPI2, EMC1, IYD, PCDH15, ACADSB,
UBA5, GATAD2B, PCNA, PPP1CB, HIKESHI, MYO5B, JMJD1C, STS, TMEM165, ATXN2, ALDH18A1, HPRT1, P3H1, LAS1L, ABCC6, ALG11, CRKL, NTRK2, ASAH1, SNAP29, EIF2B2, SMC1A, CHRNA7, ERCC1, ACSL4,
LRRC32, ZIC4, PARS2, SYT1, BTG1, EBP, TELO2, CUX1, GLI3, NDUFB9, PIK3CD, MAB21L1, CRBN, DLD, DPF2, RELN, RAB3GAP2, AQP2, NUDT2, CPS1, RNASEH2A, APP, SPAST, SPARC, TTPA,
LZTFL1, L2HGDH, MEIS2, PRKAR1A, ACY1, PNPT1, GEMIN4, GUCY2D, NBN, RAD51, GPHN, TBCD, NDUFAF2, SCN2A, AUTS2, BCL11A, CHD1, CC2D2A, SLC9A6, ARL13B, TECPR2, NELFA, POU3F3, PPP2CA, AHCY,
LNPK, SLC46A1, POMGNT2, CDK5, PUM1, RBM10, P4HTM, KMT2D, GTF2H5, VRK1, NDUFV2, MRAS, PIGO, GOLGA4, VAC14, MTFMT, SATB2, HTT, DYNC1I2, PACS1, DNM1L, WWOX, DNMT3B, TBC1D20, GJC2,
LTC4S, NHLRC2, CCDC88A, DNAJC12, SLC1A2, ERCC3, ELOF1, ALG9, ATP5F1D, PEX13, BCS1L, TCOF1, PTEN, SPART, ASH1L, ANK1, LMAN2L, ALX4, B4GALT7, ITCH, RYR2, PRMT7, EHMT1, CDH2, KIF1B,
COXFA4, PAX6, MBP, CHD7, PAM16, NDUFA12, H1-4, VARS2, HNMT, CAMK2G, PAXBP1, TRIP12, ARSD, KRAS, PIK3R2, EXT2, SKP1, WDR4, PTDSS1, NR2F1, CUX2, TRAPPC11, ASL, PEX16, GOLGA2,
CAMK2A, NALCN, PPP1R21, FIBP, ATP6V1E1, AIMP1, NDUFS8, FBXW11, NFASC, ADK, LETM1, NOTCH3, LRPPRC, BUB1B, MEPCE, PRICKLE1, GRIK4, PIGB, AGTPBP1, MCPH1, GMNN, CCDC174, ATP2B3, ATCAY, AP1S1,
NDUFA9, PSMD12, SYN3, SMARCB1, MRPS14, RETN, GLRB, IL6, LHX4, PURA, CCL2, LHX1, BCORL1, GADL1, MACF1, KMT2B, ERMARD, MAGED2, ZNF41, TMTC3, RARS1, CACNA2D2, CENPE, SMARCA2, CXCL8,
EDN1, MMUT, KIAA0753, RAC1, MN1, UTP23, C2CD3, SNX14, BCL11B, SERAC1, NCOR1, RAD21, HIVEP2, UCP2, SLC5A6, TSEN15, MAPK8IP3, NLRP2, CEP97, HMGB3, PPP2R5D, ACTL6B, AFF3, FRY, SACS,
CCDC47, MBTPS2, PLCB4, TUSC3, LYRM7, DRD3, DHX30, KDM3B, BMP2, NDN, ARHGEF6, INPP5K, SLC45A1, RPP14, B3GNT1, ST7, FANCL, MAFB, GRIN2D, FAM20C, ADPRS, SYT14, GABRA1, WASHC5, GORAB,
NLN, EBF3, NLRP3, PET100, CEP164, ARID3A, MPDU1, FHIP2A, ATP7A, POLR3H, NDUFS2, APOE, NAA15, FGFRL1, SHROOM4, PGAP3, IQCB1, CA2, WASHC4, SOS1, SLC12A6, ZNF423, FAM111A, UBE3A, SLC25A15,
ASPA, CEP41, KCNJ11, MED12, PTS, NIN, MFSD8, NKX2-5, MID1, CD38, CAT, SOX12, PIGG, RYR1, DSG4, STIM1, MORC2, SCN7A, SNAI2, TRMT1, P4HB, FKRP, GRM7, PRSS12, ARG1,
ARHGEF7, ACAT2, STEEP1, MAGEL2, CLP1, COX10, TPO, FLG, GPD2, COLEC11, NDUFA6, SLC16A2, WNT5A, TERT, FMR1, PNPO, ARID1A, TSC2, PREPL, GABRD, ZNF711, SLC6A17, AIPL1, HACE1, SLC6A8,
TUBB, XRCC4, NDUFS6, MEFV, PQBP1, TCTN3, PIK3CG, SZT2, CERT1, PEX26, SPR, GTF3C3, MGP, OPCML, AP4B1, GRIA3, NCAPG2, RAB3GAP1, TMEM92, CSNK2B, OFD1, CTC1, KIDINS220, NFKB2, DICER1,
GRIN1, SPINK5, NF1, DYM, CEP290, VMA22, SEPSECS, PIK3R1, PALB2, TREX1, TBX5, SDCCAG8, COA8, ARL3, HOXA13, PHC1, MLLT1, CHAMP1, TUBA3E, SLC25A12, TSEN54, CTDP1, SLC25A1, RNASEH2C, COL6A1,
COG4, TRAPPC12, RNF168, LRRC4C, GM2A, SARS1, FOXC1, NGLY1, XRCC2, NPC2, SV2A, OGT, EXTL3, MLYCD, LMNB1, CAMKMT, AP5Z1, GALC, USP27X, NARS2, DPH1, TMX2, NDUFB11, NDUFS3, PROC,
KCNA1, KAT14, NRG3, TBCK, UBTF, VPS53, COL4A2, EML1, COX8A, ZBTB20, NR5A1, HSPD1, NELL2, ADGRB3, ASXL1, CIB2, PROKR2, ARSL, FOXP2, ITGB2, COL3A1, AAAS, SLC17A5, UQCRQ, TIMMDC1,
BTD, PLG, GRM1, NRSN2, WDR87, AP4S1, TNFRSF11A, FREM2, INS, APC2, GLS, CEP135, SLC6A1, NUP107, LHX3, PEX12, MYO7A, CA8, ERCC5, GCDH, EGF, CNOT1, KCNQ2, PAH, PPT1,
GMPPA, NDUFA10, POLG, CRX, MKS1, CAMTA1, UPB1, CREBBP, HAAO, PPP2R1A, INSR, SLC33A1, ZBTB11, RFT1, RHOBTB2, CSPP1, TNIK, AP4E1, BORCS5, ABCB11, CD96, NHS, LTBP4, POLR1D, MAD2L1BP,
KEAP1, NUS1, NTF3, WDR81, ARID2, PIEZO1, TMEM231, AFG2A, SCN9A, CBFA2T2, HK1, FLI1, LAMTOR2, ARV1, CD109, DGKB, WNT1, GPAA1, WDR11, NTNG2, ACD, ABCB7, ARX, TAOK1, RDH11,
CDK2AP2, PIGY, COX15, DLL1, MMAB, GDF6, LZTR1, CNOT2, NUFIP1, MEF2C, VPS11, COPS2, SUCLA2, CYFIP2, PMPCB, PRRG4, GH1, AKT1, POU3F2, ZNF335, RFWD3, PNKP, GCLC, HNRNPR, SLC35A3,
GHRH, AS3MT, CDH11, POLR1C, PAPOLA, MED17, SMS, ATAD3A, DEAF1, HIRA, DOCK3, SNIP1, KAT6B, ABCB6, PDHA1, NKAP, NDUFAF4, TRAPPC9, RD3, TRIO, CDON, PIGA, SLC4A4, TINF2, IGF2,
USP9X, KCNJ6, PIGH, RLIM, TFAP2B, RMND1, SMARCC2, PDE10A, CYP27A1, EZR, CHN1, CTNNB1, AKT3, TUBGCP4, GNAO1, GABRA2, UBE2T, WARS2, FGFR3, RET, TBX1, EXOC6B, SUFU, CXCL6, PRDM16,
SKI, NLRP5, TSHR, BBS2, EDNRB, VCX, NDUFA2, KCNJ1, OTUD6B, STXBP1, KCNH1, PIGU, PLEKHG2, WDR19, LINGO1, ELAC2, KCNQ1, PTRH2, RTEL1, NAA10, MAG, AP2M1, ALG3, TBCE, CDK13,
WDR73, SLC6A3, TBX2, LYST, DPYD, PGAP1, AHI1, CDK5RAP2, EFNB1, BUB1, MTSS2, RIPK1, FANCF, SCO2, FOXP1, MCCC2, SDHB, RPIA, PROP1, PEX14, KATNB1, PEX19, LONP1, CNTN4, NRG1,
YY1, POU1F1, SLC39A8, GP1BA, HSD17B4, NDUFB3, INTS1, ECHS1, GABRB3, RAB18, RAB11B, OXR1, COX7B, KCNJ10, SYNGAP1, MTHFS, MICOS13, KDM6B, WDR37, AFF4, PRPS1, NUBPL, ABAT, VAX1, AP1S2,
TMEM126B, CDK20, NEDD4L, NSDHL, CD44, PAX2, FAT4, RHOQ, SPECC1L, SETD2, RNF113A, STAT3, NTRK1, RPS6KA3, IRGM, BRSK2, ST3GAL3, KDM2B, TECR, DLGAP2, DLAT, MUC1, HADHA, MRPS28, RALGAPA1,
MFF, SON, CADPS2, AAR2, ZNF462, ARL14EP, FLII, CHST14, PDHX, TMEM70, KCNK9, BRD2, NCAPD3, OCLN, TSPAN7, PCDH8, CNTNAP2, MKRN3, RORA, AHDC1, GNB2, DHDDS, TAF2, COPB2, DNM1,
SLC25A22, SYNCRIP, RAI1, OPA3, EDC3, HMGA2, STK25, UROD, CDKN1B, ISCA1, PARN, ERBB4, VAMP2, TBR1, TPRKB, AGO1, FANCD2, GRIN2B, COG6, CDC42, RAB36, PIGN, SIX3, IARS2, KIF22,
TBC1D23, PRKD1, GRIN2A, TTI2, POMGNT1, NHP2, CCNK, TUBB2A, SGCE, UFD1, TWNK, JAM3, PLP1, LAGE3, DKC1, VIPAS39, CPLX1, DDHD2, ATG5, COL6A3, TRAF7, SLC35A2, SCYL1, NKX6-2, UQCC3,
MPP4, EED, ADSL, SIM1, PTPN23, C12orf57, MVK, CYP21A2, ATXN7, DLG3, LRAT, FANCM, SLC9C2, TWIST1, MCCC1, F5, SBDS, SOX5, MAD2L2, PANK2, DCHS1, FOXG1, KIF14, GRID2, IQSEC1,
NDUFS1, HLCS, ZIC1, BCR, LIG4, SCN8A, SEC24D, NSD1, SH2B3, RUSC2, KIF1A, KYNU, IVD, CKAP4, PLAGL1, TALDO1, KMT5B, IER3IP1, TAF1A, THRA, SPTBN2, SIX1, WDR26, BRCA1, MPLKIP,
TRNT1, CDK6, ZBED3, GFM2, PLEC, NSF, DIS3L2, ARID1B, KISS1R, PLPBP, LARGE1, TARS2, GATA6, ASPM, ASH2L, MYT1L, BBS1, FBXO31, SPOCK1, PIGT, FAM149B1, UQCC2, PIK3CA, MBD5, TIMM50,
STRADA, ERI1, GLUD1, KCNC3, TRAIP, HNF4A, NEXMIF, STT3B, NDUFB10, PUS3, COL25A1, CPLANE1, B4GALT1, FOXP4, LIPA, SC5D, SAMHD1, PHF21A, MECR, FUCA1, TRPV1, CACNA1G, MAOB, RUNX1, TMEM87B,
FRMPD4, SOBP, FBXO28, ZNF142, COX4I2, ZC4H2, HYLS1, DYRK1A, TAF1, C19orf12, PCYT1A, NDUFA13, MAPT, FABP3, PAPSS1, TAF6, TRHR, NDUFAF1, SHOX, TCTN2, SLC12A5, PPM1D, TRMT5, SKIC3, TRIT1,
COX6B1, SLC2A10, SEPTIN5, AARS1, PHF6, CDCA7, DDX41, NPHP3, PIGC, EP300, PHIP, SLC26A4, TLK2, VEGFA, CCL11, PEX2, SMARCE1, B3GLCT, ROR2, SLC25A46, CDC6, KLF7, SARDH, CSMD1, PEX11B,
NDUFAF3, ODC1, EFL1, RALA, KCNC1, SEC24C, CMIP, COQ9, NPAP1, AFF2, TXN2, MRPS2, CHMP1A, UMPS, NEK1, PAX1, FOXE1, PEX10, CUBN, TWIST2, GATM, LAMP2, ARHGAP31, CNNM2, CACNA1A,
MAOA, CUL4B, AMER1, CACNA1C, HERC1, LMNA, CLIC2, CIC, RBBP8, TUBA8, IQSEC2, ERCC4, PRL, ACSF3, VPS33A, GPC4, POLR3A, NBEA, PCK1, SIRT6, SUZ12, SRP54, ALG1, TMEM138, PSEN1,
ANKRD11, KIF1C, EXOSC9, MT-CO2, IFT38, CYP2U1, IGF1R, USH1G, TG, DHFR, SEC23B, IL1B, MAST1, PIGP, ACADS, NDE1, GNE, ZBTB24, CACNA1E, CLCN3, TKFC, RAC3, PIGV, PIGQ, NPC1,
KIF5C, NGF, DCPS, UBE3B, STIL, TCF20, SLC6A19, TGFB1, ACOX1, UGP2, CCDC22, TUBG1, PCDH19, PLOD3, TSFM, EXOSC3, FKTN, HEY2, ACO2, INVS, CLASP1, ST3GAL5, PEPD, LIPT1, IFNG,
DNAJA3, TTC19, SOX9, ACTG1, FCSK, AVPR2, MFN2, OCRL, SPTBN1, TUBGCP5, DPAGT1, RPL10, OPHN1, NDUFA11, IDS, MAPK1, RERE, PDE1C, SLC2A1, FH, RPL35A, SSR4, SPATA7, KIF2A, KIF17,
CDK10, ZIC2, MGAT2, WDR62, HNRNPU, RAB39B, COG1, VPS13B, AP1B1, ATAD1, USP7, GABRA5, CNTF, BUB3, COL4A1, NFIA, NRXN1, GPR161, NUP214, KCNMA1, SIL1, PTCHD1, COG2, SRD5A3, GREB1,
TUBGCP6, ORC6, GRIA4, HYCC1, CLTC, PEX1, DDR2, FANCE, ELP2, PLK4, ATP1A1, TTC8, TCF4, ITPR1, SLC18A2, CRY2, BANF1, NFU1, STUB1, TARDBP, NDUFS7, DYNC1H1, BRPF1, DHCR7, FRMD4A,
ERCC2, NT5C2, LGI4, TUBB2B, NDUFB8, WARS1, UPF3B, AP3B2, CDK5R1, USB1, BMP4, DNAJC21, RBFOX1, OSGEP, TMEM240, POLA1, CKAP2L, NAGS, HUWE1, SNRPN, MCTP2, TMEM216, POLR3B, FUT8, MAP2K1,
PPP3CA, TRRAP, PTPN11, PDE4D, ZMIZ1, ALMS1, HERC2, RPS6KC1, SUPT16H, TMEM47, EPG5, PCCA, ALDH6A1, FLVCR2, NADK2, UNC80, TP63, ACTB, NBAS, IFT140, S100A9, LRMDA, PSAT1, IL6R, SCN1A,
SNAP25, GNB1, SLC25A26, FLCN, NTM, NPHP4, SYNJ1, CHAF1B, SIK3, KIFBP, GJB2, NECAP1, SLC39A14, RREB1, APOBEC3F, LSS, CEP152, TET3, CDH12, DAG1, DHTKD1, CAPS2, MAP2K2, KATNIP, PTGS2,
DUOXA2, TASP1, PCDH12, HELLS, TRIM8, GFER, NPHP1, ACTA1, TP53RK, NDUFV1, FANCC, COX20, WFS1, MT-ND2, GNPTAB, CLCN7, CTSL

Link: https://www.disgenet.org/browser/0/1/0/C0557874
